GO term: L-threonylcarbamoyladenylate synthase activity
Species: Aspergillus nidulans FGSC A4
Database: Gene Ontology annotations
Description: Catalysis of the reaction: L-threonine + hydrogencarbonate + ATP = L-threonylcarbamoyladenylate + diphosphate + H2O.
Identifier: GO:0061710
Parent terms: is a nucleotidyltransferase activity
Aspect: molecular function
Evidence codes: IBA biological aspect of ancestor; IEA electronic annotation

Genes annotated directly (1):
- ANIA_10771 (L-threonylcarbamoyladenylate synthase): enables, IBA; IEA
